dimethylallyltranstransferase activity
Gallus gallus, Gene Ontology annotations

Catalysis of the reaction: dimethylallyl diphosphate + isopentenyl diphosphate = (2E)-geranyl diphosphate + diphosphate.

Identifier: GO:0004161
Synonyms: dimethylallyltransferase activity; geranyl diphosphate synthase activity
Parent terms: is a prenyl diphosphate synthase activity
Aspect: molecular function
Evidence codes: IBA biological aspect of ancestor; IEA electronic annotation

Genes annotated directly (2):
- FDPS (farnesyl diphosphate synthase): enables, IEA; IBA
- GGPS1 (geranylgeranyl diphosphate synthase 1): enables, IEA
